Organism: Mus musculus (genes given as human orthologs)
Source: Harmonizome dataset MPO Gene-Phenotype Associations
Set type: phenotype
Association: gene-phenotype associations from phenotyping studies of knockout mice
Measurement: association by various assays depending on phenotype

Genes (151):
CCR6, CCR1, LBP, SEMA4A, ALOX5, LILRB4, ANXA5, TRPM4, IL25, IL12B, C3AR1, SPP1, TAX1BP1, FUT7, IL3, CFH, RELB, PTGER4, VAMP8, TRIP10, FAS, CD83, F2RL1, CYSLTR2, SELP,
CD44, MILR1, IFNGR2, FYN, TRPM7, MST1R, FLG, PIP5K1B, NPY1R, TBXA2R, PLA2G2D, IL27, GPR34, IL4R, CCL3L3, ALOX5AP, SELL, GADD45G, IL1R1, IL12A, CLEC4E, DUSP10, CD74, CCR7, PTAFR,
MMP3, NLRP12, MMP19, PPIA, CXCL10, PYCARD, LTB4R, LAPTM5, TICAM1, CCR5, IL17A, IGHM, HLA-DMA, CLEC4D, IL21R, PTGES2, HPGDS, FCGR2B, TSC22D3, IL15, STIM1, CPA3, MMP9, FCGR1A, TNFSF4,
TNF, LTB4R2, LTC4S, CEBPB, CD300LF, IL1B, CCL5, RGS3, PTGDR, CD81, CCL13, PTGDR2, ADORA2B, FOXP3, IFNG, TNFRSF4, CD207, MME, CD28, EIF2AK2, CCL17, FCER2, ITGB2, IL13, IL10,
MS4A2, F11R, NLRP3, GAB2, ICAM1, TNFRSF1A, CYSLTR1, TYROBP, IL34, PTGER1, CCR2, SSTR4, KIT, PTGES, SUV39H1, CISH, RAG2, IGHG1, CCRL2, LPAR2, CD40, RHOH, EEF1A2, PTGER3, IDO1,
GNA11, ECM1, PGF, SELE, ORAI1, APOE, PTGDS, DUSP1, FCER1A, IDO2, SERPINB4, STXBP2, EPHB6, IL20RB, B4GALT1, PTPRC, VIPR2, PLA2G4A, RGS13, IKZF3, PLA2G3, FCGR2A, LTA4H, AHR, FBN1,
FCER1G

Gene list: abnormal hypersensitivity reaction
immune response that results in tissue injury (Mammalian Phenotype Ontology, MP_0002148)
Link: http://www.informatics.jax.org/searches/Phat.cgi?id=MP:0002148
